Organism: Homo sapiens
Source: ChEA3 tissue library, ovary
Content: genes co-expressed with the factor in samples of this tissue

Co-expressed genes (300):
LIN28A, RP1-302G2.5, PRTG, VAT1L, CER1, FGFBP3, HES3, POU5F1, GET1P1, OTX2, PMEL, VRTN, PRDM14, RP11-640N20.9, GHRH, WNT8A, COL2A1, RP11-486M3.3, TUBB2B, EDNRB, NES, SPSB4, RP11-318G8.1, SLC2A3, RP11-29O6.2,
RND2, ZIC2, ARID3B, WNT10B, CNTNAP2, PAMR1, TUBB2A, TAC3, RP11-241F15.9, GABBR1, KRTAP13-4, SALL4, RP11-132A1.6, TCEAL7, ZSCAN10, SLC35F1, TAS2R39, KLRK1, AMELY, RP11-432M8.13, RBM20, LARP7, RP4-701O16.5, DRAXIN, TRIM71,
RP3-391O22.3, MUSTN1, JPH4, APOBEC3C, RPL3P13, ART5, PFKFB4, RAB28P4, GNG7, NME7, RP11-24B13.2, RP11-119H12.3, XXBAC-BPG181M17.5, FDPSP6, HVCN1, FABP7, RP11-454F8.2, GEMIN6, GBX2, BNIP3P41, CLYBL, LRRC69, FGF11, GOLGA6L22, RP11-83M16.4,
TTLL4, MISFA, GYG2, MLN, ACTG1P4, RP11-296E7.1, HNRNPA1P28, TAGLN3, CCDC174, SLC44A3, ST6GALNAC3, RPP14, OR11H3P, CSAG2, CALHM5, EEF1A1P41, RP11-15G8.1, HTR5BP, SLC10A2, ZNF766, TAC1, AC006386.1, AC012005.1, GSDMA, OR2A13P,
OR4D9, CA14, BCL7B, WNT1, UPP2, IL17RD, RPL32P3, NF1P8, RP11-737O24.3, GIP, ABCB10P1, MAN1C1, FAAP24, MIPEPP1, INTS12, OR10J8P, GALT, GMPS, SPATA4, RMDN2, PRR20A, PRR20B, PRR20D, PRR20E, HAPLN1,
SOX21, SLC18A1, CH17-64J14.4, RPL36AP48, INSC, AC104306.4, GPM6A, CFDP1, GDPD2, ARG2, ANKRD62, CST11, NAP1L6P, OR7E101P, TEX13B, ADCY2, TRAJ49, SLC4A1, AC005040.3, BRSK1, KLC4, NANOG, CKAP2L, SUGP2, IGHV1OR16-2,
PTPN18, CRB1, RP11-212D19.5, SCGB3A2, HMGB3P11, ZNF662, RGSL1, ZIM3, RP11-277J24.1, OPRPN, CDH9, AC074141.3, RPL12P6, LIN52, UTS2B, TEX26, INCA1, NBPF22P, RP11-88H1.1, PPM1N, LRRC36, AC007881.4, RPS4XP14, XCR1, PLA2G1B,
CTC-490E21.13, HMGB3P22, PRAMEF1, CTSV, RP11-216N21.1, ROPN1B, XPNPEP1, SPACA5, SIGLECL1, FAR1P1, PKD1L3, SCRG1, CTD-2299E8.1, CTD-2315A10.2, RP11-325O24.1, XRCC6P2, RP11-383G6.4, SHISAL2B, KCNS2, API5P1, RP11-420O16.2, UGT1A11P, FAM133DP, RPL21P126, CFAP65,
SEPTIN12, HNRNPKP1, MESTP4, RP11-560B16.5, ACTG1P23, CEP43, OR7E35P, GLIPR1L1, ASS1P5, MAGEB10, TCERG1L, RAB6D, RP11-325P15.1, GALP, AC000367.1, MAGEE2, KCNAB1, RP11-345E19.2, MTHFD2P7, RP11-1003J3.1, OLIG3, OR4A7P, MAPRE1P1, RPL39P38, DBX1,
PGAM1P11, MMAB, TTLL2, RP11-504E21.1, OR7E26P, HCN1, RP11-629F19.1, ADAM20P3, RP11-758H6.1, MLECP1, SRRM4, THAP12P4, RPSAP68, HMGB1P17, RP11-210K20.6, OR4A43P, CTD-2593A12.3, TERF1P2, RP11-323K10.1, DHRS7C, RP11-391J13.1, RP11-485B17.10, RP11-277E18.2, RP6-127F18.2, CCKAR,
IGKV1D-42, SSR1P2, OR4D5, ZNF789, TPMTP4, H3P38, IGHV3-75, NKX1-2, EI24P3, RP11-400G3.3, SMIM2, CLDN6, BRD9P1, AL590763.5, PIM1, RP11-487I5.4, RP11-187E13.3, DDX11L8, SAP18P3, GBP1P1, RP11-794C22.2, RPS14P4, TCEAL5, ARGFX, GAPDHP58,
OR56A7P, IQUB, AKR1B1P7, MTATP6P4, AC241377.1, EXOG, CHRM5, NECAP1P2, SIGLEC9, CCT3, MBL3P, AP001425.14, RP11-1167A19.6, CSAG3, OR3A3, ZC3H13, NMNAT1P3, EXOC3L1, CDHR4, RP11-434C1.6, RP3-486D24.1, BCL6, CTC-281F24.2, WDR93, RP11-25J3.2

Transcription factor: NR6A1 (nuclear receptor subfamily 6 group A member 1)
